# MP_COMMON_ATRIOVENTRICULAR_VALVE

Organism: Mus musculus
Source: MSigDB 2026.2.Mm, Mammalian Phenotype Ontology

the presence of a single atrioventricular valve instead of both a mitral and tricuspid valve, most commonly due to incomplete or failure of fetal atrioventricular canal septation

Members (13):
- Anks6 (ankyrin repeat and sterile alpha motif domain containing 6)
- Arid2 (AT-rich interaction domain 2)
- Ccn1 (cellular communication network factor 1)
- Cited2 (Cbp/p300-interacting transactivator, with Glu/Asp-rich carboxy-terminal domain, 2)
- Dnah11 (dynein, axonemal, heavy chain 11)
- Dnah5 (dynein, axonemal, heavy chain 5)
- Gata4 (GATA binding protein 4)
- Gja5 (gap junction protein, alpha 5)
- Gpc3 (glypican 3)
- Nr1d2 (nuclear receptor subfamily 1, group D, member 2)
- Pitx2 (paired-like homeodomain transcription factor 2)
- Pkd1 (polycystin 1, transient receptor potential channel interacting)
- Zfpm2 (zinc finger protein, multitype 2)

Exact source: MP:0010607
